Organism: Homo sapiens
Source: Harmonizome dataset Pathway Commons Protein-Protein Interactions
Set type: interacting protein
Association: protein-protein associations from low-throughput or high-throughput protein-protein interaction data
Measurement: association by data aggregation

Genes (1228):
AARS1, AARSD1, ABCF1, ABHD12, ACACA, ACACB, ACIN1, ACLY, ACOT13, ACOT8, ACTB, ACTBL2, ACTN4, ACTR3, ADNP, ADRM1, AFDN, AFF4, AFG3L2, AGK, AGPS, AHCTF1, AHNAK, AHSA1, AHSA2P,
AICDA, AIFM1, AIMP2, AKAP8, AKAP8L, AKR1C1, ALB, ALDH1B1, ALDOA, ALG1, ALMS1, ALYREF, AMER1, AMOTL1, AMOTL2, AMT, ANAPC1, ANAPC2, ANAPC5, ANP32B, ANXA1, ANXA2, AP1G1, AP2A1, AP2A2,
AP2B1, AP2M1, APC, APOBEC3C, ARCN1, ARF6, ARHGEF1, ARL2, ARL8A, ARPC3, ARPC4, ASPH, ATAD2, ATG2B, ATP1A1, ATP1B3, ATP2A2, ATP2A3, ATP5F1A, ATP5F1B, ATP5F1C, ATP5F1D, ATP5MF, ATP5MG, ATP5MK,
ATP5PB, ATP5PD, ATP5PF, ATP5PO, ATP6V1B2, ATXN10, ATXN2L, AUP1, AURKB, BAG3, BAG4, BAG5, BAG6, BAX, BAZ1B, BCAP31, BCL3, BCLAF1, BDH1, BMP2K, BROX, BSG, BZW1, BZW2, C1QBP,
C3, CACYBP, CAD, CALD1, CALM1, CALU, CAND1, CANX, CAP1, CAPZA1, CAPZB, CBX3, CCDC117, CCDC124, CCDC47, CCDC77, CCDC8, CCDC85C, CCDC88C, CCNC, CCT2, CCT3, CCT4, CCT5, CCT6A,
CCT7, CCT8, CDC23, CDC37, CDC42, CDC42EP1, CDCA4, CDIPT, CDK1, CDK11A, CDK19, CDK8, CDKN2A, CEBPZ, CELF2, CEP192, CEP295, CEP72, CEP85, CEP89, CEP97, CEPT1, CFL1, CFTR, CHCHD3,
CHCHD6, CHD4, CHD9, CHORDC1, CHP1, CHUK, CKAP5, CLCN2, CLIC2, CLIC5, CLN6, CLNS1A, CLPB, CLPP, CLPX, CLTA, CLTB, CLTC, CMSS1, CNN2, CNOT1, CNOT6, CNTROB, COLGALT1, COMT,
COPA, COPB1, COPE, COPG2, COPS4, CORO1B, CORO1C, COX17, COX4I1, COX5A, COX6C, COXFA4, CPNE1, CPSF6, CPSF7, CPT1A, CPT2, CSE1L, CSNK1A1, CSNK2A1, CSNK2B, CTBP1, CTBP2, CTNNB1, CUL3,
CUL7, CUL9, CYB5B, CYB5R3, DAB2, DAD1, DARS1, DAZAP1, DCD, DDB1, DDOST, DDX1, DDX17, DDX18, DDX20, DDX21, DDX27, DDX31, DDX39B, DDX3X, DDX47, DDX5, DDX50, DDX52, DDX6,
DET1, DHCR7, DHRS7, DHRS7B, DHX15, DHX30, DHX9, DIAPH1, DICER1, DIMT1, DKC1, DLD, DNAJA1, DNAJA2, DNAJA3, DNAJA4, DNAJB1, DNAJB11, DNAJB12, DNAJB2, DNAJB4, DNAJB5, DNAJB6, DNAJC11, DNAJC6,
DNAJC7, DNAJC9, DNALI1, DNM2, DNTTIP2, DPM1, DSG1, DSP, DYNC1H1, DYNLL1, DYNLL2, EBNA1BP2, ECH1, ECPAS, EDC4, EEF1A1, EEF1A1P5, EEF1A2, EEF1AKMT3, EEF1B2, EEF1G, EEF2, EFTUD2, EGFR, EIF2AK4,
EIF2S1, EIF2S3, EIF3B, EIF3F, EIF3H, EIF3I, EIF3K, EIF4A1, EIF4H, EIF5, EIF5B, ELAVL1, ELL2, ELOB, ELOC, EMD, EMG1, ENO1, ENTR1, EPAS1, EPB41, EPHX1, EPN1, EPRS1, EPS15,
ERC1, ERLIN2, ERP44, ESYT1, ESYT2, ETV5, EXOC4, FAF2, FAM162A, FAM186B, FANCD2, FANCI, FAR1, FARSB, FAU, FBL, FBXW8, FDFT1, FEN1, FERMT3, FKBP4, FKBP5, FKBP8, FKBPL, FLII,
FLNA, FLNB, FLNC, FLOT1, FLOT2, FLYWCH2, FN1, FOXK1, FOXK2, FSCN1, FUS, G6PD, GABRB1, GALE, GANAB, GAR1, GART, GATAD2A, GCDH, GCFC2, GCN1, GDI2, GEMIN2, GEMIN4, GET3,
GET4, GID8, GIGYF1, GLRX3, GLUD1, GMPS, GNAI3, GNB3, GPN3, GRB2, GRPEL1, GSTK1, GSTO1, GTF3C1, GTF3C3, GTF3C5, GTF3C6, GTPBP4, H1-1, H1-10, H1-3, H1-4, H1-5, H1-6, H2AC1,
H2AZ2, H2BC11, H2BC12L, H2BC7, H3C2, HACD3, HADHA, HADHB, HAUS7, HAX1, HCFC1, HCFC2, HDAC1, HDAC11, HDAC2, HDAC5, HDAC6, HEATR1, HHIP, HIGD1A, HJURP, HM13, HMGA1, HMGB1, HMGB2,
HNRNPA0, HNRNPA1, HNRNPA2B1, HNRNPAB, HNRNPCL1, HNRNPD, HNRNPDL, HNRNPF, HNRNPH1, HNRNPH2, HNRNPK, HNRNPL, HNRNPM, HNRNPR, HNRNPU, HNRNPUL1, HSD17B12, HSF2, HSP90AA1, HSP90AB1, HSPA1B, HSPA1L, HSPA2, HSPA4, HSPA4L,
HSPA5, HSPA6, HSPA8, HSPA9, HSPB1, HSPBP1, HSPD1, HSPG2, HSPH1, HUWE1, HYOU1, IARS1, IDI1, IER5, IFIH1, IGF2BP3, IGF2R, IK, IKBKE, IKBKG, IKZF1, ILF3, ILK, IMMT, IMPDH2,
IPO4, IPO5, IPO7, IQGAP1, IQGAP2, IRAK1, IRS4, ITGA4, ITGA5, ITGAV, ITGB1, JUN, JUP, KANK2, KARS1, KCNH2, KDELR2, KDM1A, KHDRBS1, KIDINS220, KIF3C, KPNA2, KPNB1, KRT1, KRT10,
KRT14, KRT16, KRT18, KRT2, KRT31, KRT32, KRT33B, KRT5, KRT6A, KRT6B, KRT78, KRT81, KRT85, KRT9, KRTCAP2, LAGE3, LAMP1, LARS1, LASP1, LATS2, LCP1, LDHA, LDHB, LETM1, LGALS1,
LGALS3BP, LMAN1, LMAN2, LMNA, LRBA, LRPPRC, LRRC59, LRRK1, LRRK2, LSM12, LUC7L3, LYPLAL1, LZTR1, LZTS2, M6PR, MACF1, MAD2L1, MAGED1, MAGED2, MAIP1, MAP3K1, MAP3K14, MAP3K3, MAP4, MAP7,
MAPKAPK2, MAPRE1, MARS1, MAT2A, MATR3, MBD3, MCCC1, MCCC2, MCM2, MCM3, MCM5, MCM6, MDH2, MDM2, MDN1, MED1, MED10, MED11, MED12, MED13, MED13L, MED14, MED15, MED16, MED17,
MED18, MED19, MED20, MED21, MED22, MED23, MED24, MED25, MED26, MED27, MED28, MED29, MED30, MED31, MED4, MED6, MED7, MED8, MED9, MGME1, MIA3, MICOS13, MKI67, MLF1, MLF2,
MLLT11, MMS19, MOS, MPDZ, MPHOSPH9, MPP1, MRPL12, MRPL13, MRPS23, MRPS27, MRPS28, MRPS34, MRPS6, MRTO4, MSH6, MSN, MTA1, MTA2, MTHFD2, MTREX, MYBBP1A, MYCBP2, MYH10, MYH9, MYL12B,
MYL4, MYL6, MYLK2, MYO9A, NAA15, NACA, NADSYN1, NAP1L1, NAPA, NAPG, NARS1, NAT10, NCBP1, NDUFA10, NDUFA13, NDUFA2, NDUFA5, NDUFA8, NDUFA9, NDUFAF3, NDUFAF4, NDUFS3, NDUFS7, NDUFV2, NECAP2,
NEDD8, NEFH, NFKBIB, NFKBIE, NHP2, NINL, NIPSNAP1, NIPSNAP2, NME2, NOC4L, NOL8, NOLC1, NOMO3, NONO, NOP2, NOP56, NOP58, NOS2, NOTCH1, NOTCH2, NPM1, NUCLEOLIN, NUDC, NUDCD3, NUDT16L1,
NUFIP2, NUMA1, NUP133, NUP153, NUP155, NUP160, NUP205, NUP210, NUP85, NUP93, NUP98, OBI1, OFD1, OGT, OLA1, OSBPL8, OSGEP, P4HA2, PA2G4, PABPC1, PAFAH1B2, PAICS, PALS1, PAN2, PARD3,
PARP1, PATJ, PAXBP1, PC, PCBP1, PCBP2, PCCA, PCCB, PCM1, PCMT1, PCNA, PCYOX1, PDAP1, PDCD10, PDCD11, PDCD5, PDHB, PDIA6, PDLIM5, PELO, PELP1, PES1, PFKL, PFKP, PGAM5,
PGK1, PGRMC1, PGRMC2, PHB1, PHB2, PHGDH, PHIP, PHLDB2, PI4KA, PICALM, PINK1, PIP, PKM, PKP4, PLCE1, PLOD3, PML, PNKD, PNN, POLDIP2, POLR1C, POLR2A, POLR2B, POLR2C, POLR2D,
POLR2E, POLR2F, POLR2G, POLR2H, POLR2I, POLR2J, POLR2L, PPAN, PPFIA1, PPFIBP1, PPID, PPIG, PPIH, PPM1G, PPP1CA, PPP2CA, PPP2CB, PPP2R1A, PPP2R1B, PPP2R2B, PPP2R2C, PPP2R2D, PPP2R5C, PPP2R5E, PPP4C,
PPP5C, PPP6C, PPP6R1, PPP6R3, PRAME, PRDX1, PRDX3, PRDX4, PRDX6, PRKCB, PRKDC, PRKN, PRMT1, PRMT5, PRP4K, PRPF19, PRPF4, PRPF40A, PRPF6, PRPF8, PRPS2, PRR14L, PRSS1, PSD4, PSMA2,
PSMA5, PSMA6, PSMB1, PSMB2, PSMB3, PSMB5, PSMB6, PSMC2, PSMC4, PSMC5, PSMC6, PSMD11, PSMD13, PSMD2, PSMD3, PSMD6, PSMG1, PSMG2, PTBP1, PTGES3, PTK2B, PTP4A3, PTRH2, PUF60, PYCR3,
QARS, QKI, R3HCC1, RAB10, RAB11A, RAB11B, RAB14, RAB1B, RAB21, RAB35, RAB5C, RAB6A, RAB7A, RABGAP1, RAC1, RAD23A, RAD50, RAE1, RAF1, RALY, RAN, RANBP1, RANBP9, RANGAP1, RAP1B,
RAP2B, RARS1, RASAL2, RB1, RBBP4, RBBP7, RBM12, RBM12B-AS1, RBM14, RBM22, RBM25, RBM28, RBM34, RBM39, RBM7, RBMXL1, RBX1, RCC1, RCC2, RCN1, RCN2, RCOR2, REC8, RECQL4, RELA,
RFC3, RFT1, RHBDD2, RIF1, RNF41, RNH1, RNPS1, RPA1, RPA2, RPA3, RPAP2, RPAP3, RPL10, RPL10A, RPL11, RPL12, RPL13, RPL13A, RPL14, RPL15, RPL17, RPL18, RPL19, RPL21, RPL22,
RPL23, RPL23A, RPL24, RPL26, RPL27, RPL27A, RPL28, RPL29, RPL3, RPL30, RPL31, RPL35, RPL36, RPL4, RPL5, RPL6, RPL7, RPL7A, RPL8, RPLP0, RPLP1, RPLP2, RPN1, RPN2, RPS10,
RPS11, RPS13, RPS14, RPS15, RPS16, RPS17, RPS18, RPS2, RPS23, RPS24, RPS25, RPS26, RPS27, RPS27L, RPS28, RPS3A, RPS4X, RPS6, RPS7, RPS8, RPS9, RPSA, RRP12, RSL1D1, RSU1,
RTCB, RTRAF, RUNX1, RUVBL1, RUVBL2, S100A11, S100A7, S100A8, S100A9, SACK1H, SACM1L, SAR1A, SCAMP3, SCO2, SCRIB, SDF2L1, SDF4, SDHA, SEC13, SEC16A, SEC22B, SEC23B, SEC24C, SEC61A1, SEC61B,
SEM1, SEPTIN2, SEPTIN9, SERBP1, SERTAD4, SET, SF1, SF3A1, SF3A3, SF3B1, SF3B2, SF3B3, SFPQ, SFXN1, SGO2, SGTA, SIK2, SIM2, SIPA1, SIPA1L1, SIPA1L3, SKA1, SKA2, SKA3, SKP1,
SLC16A1, SLC1A5, SLC25A1, SLC25A10, SLC25A11, SLC25A12, SLC25A13, SLC25A18, SLC25A19, SLC25A21, SLC25A22, SLC25A3, SLC25A33, SLC25A4, SLC25A42, SLC25A5, SLC25A6, SLC2A1, SLC37A4, SLC39A7, SLC3A2, SLC7A5, SLU7, SMAP2, SMARCD2,
SMC1A, SMC3, SMC4, SMCHD1, SMG5, SMG7, SMN2, SNAP23, SND1, SNRNP200, SNRNP70, SNRPA, SNRPB, SNRPB2, SNRPD1, SNRPD2, SNRPD3, SNRPE, SNRPF, SNU13, SNW1, SON, SOX2, SPTBN1, SPTLC1,
SRI, SRP14, SRPRB, SRRM2, SRSF1, SRSF2, SRSF3, SRSF9, SSB, SSBP1, SSR1, SSR3, SSR4, ST13, STAG1, STAT1, STAT2, STAT3, STIP1, STK33, STOM, STOML2, STON2, STT3A, STUB1,
STX4, STXBP2, STXBP3, STXBP4, SUB1, SUGP2, SUGT1, SUPT5H, SV2A, SYNCRIP, SYNE2, SYNGR1, SYNJ2BP, TAB1, TAB2, TAGLN2, TANC2, TARDBP, TARS1, TARS2, TCHP, TCOF1, TCP1, TDRD12, TECR,
TET3, TFAM, TFIP11, TFRC, TGM2, THOC2, THRAP3, TIMM10, TIMM13, TIMM23, TIMM50, TIMMDC1, TK1, TKT, TLN1, TM9SF2, TMED10, TMED2, TMEM109, TMEM205, TMEM33, TMLHE, TMPO, TMX1, TNFRSF1A,
TNFRSF1B, TNPO2, TNPO3, TNRC6B, TNS2, TOMM22, TOMM34, TOMM70, TP53, TP53BP1, TPM3, TPR, TRAF1, TRAF2, TRAF6, TRAFD1, TRAP1, TRIM21, TRIM27, TRIM28, TRIM37, TRMT112, TSPAN10, TSPYL4, TTC1,
TTC27, TTC4, TTC9C, TTF2, TTLL12, TTN, TUBA1A, TUBA1B, TUBA1C, TUBB, TUBB2A, TUBB2B, TUBB3, TUBB4A, TUBB4B, TUBB6, TUBG1, TUBGCP2, TUFM, TXLNG, TXN, U2AF1, U2SURP, UBA52, UBB,
UBC, UBE2C, UBE2L3, UBE2M, UBE2N, UBE2S, UBL4A, UBR5, UBTF, UFL1, UNC45A, UQCRC1, UQCRC2, URI1, USP15, USP19, USP24, USP28, USP39, USP54, USP7, UTP14A, UTP18, UTP4, UTP6,
VAMP3, VAPA, VAPB, VASP, VAT1, VCL, VCP, VDAC1, VDAC2, VIM, VPS26A, VPS28, VPS35, WDR33, WDR36, WDR6, WDR74, WDR77, WDR83, WRNIP1, XAB2, XPO1, XPO5, XPOT, XRCC5,
XRCC6, YBX1, YBX2, YBX3, YES1, YLPM1, YTHDF2, YWHAB, YWHAE, YWHAG, YWHAH, YWHAQ, YWHAZ, ZBTB20, ZBTB21, ZBTB9, ZC3HAV1, ZCCHC10, ZCCHC8, ZFR, ZMPSTE24, ZMYM2, ZNF281, ZNF326, ZNF516,
ZNG1F, ZW10, ZYX

Gene list: BAG2
BCL2-associated athanogene 2. BAG proteins compete with Hip for binding to the Hsc70/Hsp70 ATPase domain and promote substrate release. All the BAG proteins have an approximately 45-amino acid BAG domain near the C terminus but differ markedly in their N-terminal regions. The predicted BAG2 protein contains 211 amino acids. The BAG domains of BAG1, BAG2, and BAG3 interact specifically with the Hsc70 ATPase domain in vitro and in mammalian cells. All 3 proteins bind with high affinity to the ATPase domain of Hsc70 and inhibit its chaperone activity in a Hip-repressible manner. [provided by RefSeq, Jul 2008] (NCBI Entrez Gene Database, 9532)
Link: http://www.ncbi.nlm.nih.gov/gene/9532
